Nr4a1 (nuclear receptor subfamily 4, group A, member 1) (part 1 of 2)
Mus musculus, UniBind robust binding sites

Method: ChIP-seq peaks with a well-placed motif match, within 1000 bases of a transcription start site; from most of the collection's experiments

Genes with a site, most supported first (5335):
Atp6v1h, Rb1cc1, ENSMUSG00000090031, ENSMUSG00000079671, Gm29570, Tram1, Gm28095, Tmem70, Mcm3, Gm20587, Smap1, Sdhaf4, ENSMUSG00000102495, Lmbrd1, Spata31e2, Ptp4a1, Prim2, 1700001G17Rik, Rab23, Zfp451, Gm38157, Ptpn18, ENSMUSG00000100280, ENSMUSG00000101223, Arhgef4,
Smim39, Gm37335, Neurl3, Arid5a, Kansl3, Cnnm3, Cox5b, Inpp4a, ENSMUSG00000102231, Unc50, Coa5, Lipt1, Eif5b, Txndc9, Snord89, 1700066B17Rik, Il1r2, Il18rap, ENSMUSG00000102676, AI597479, Tgfbrap1, Tpp2, Slc39a10, Gm8357, Myo1b,
Gm31812, Gm37242, Inpp1, Gm16107, Gm18800, Asnsd1, Gm28551, Asdurf, Gm37863, Ankrd44, Coq10b, ENSMUSG00000103030, Hspd1, Hspe1, Mars2, 1700066M21Rik, 4930558J18Rik, Aox1, Orc2, Gm15834, Casp8, Stradb, Trak2, Sumo1, Nop58,
Gm18829, Abi2, Eef1b2, Ndufs1, ENSMUSG00000098850, Fastkd2, Mdh1b, ENSMUSG00000086836, Klf7, Fzd5, Idh1, Gm38162, Lancl1, Bard1, ENSMUSG00000094050, ENSMUSG00000093843, Xrcc5, Mir1928, Arpc2, Catip, Slc11a1, Cnot9, Usp37, Rnf25, Stk36,
Ttll4, Cnppd1, Retreg2, Zfand2b, Gm28294, Ptprn, Dnpep, ENSMUSG00000100562, Acsl3, Utp14b, Ap1s3, Dock10, Mff, ENSMUSG00000097564, Gm47959, Pid1, Sp140, A630001G21Rik, Cab39, Spata3, Armc9, Eif4e2, Efhd1os, Atg16l1, Usp40,
Ugt1a6a, Glrp1, Gm38130, Arl4c, ENSMUSG00000088371, Gm28199, Ube2f, Ilkap, Ndufa10, Dusp28, Gpr35, Pask, Ppp1r7, Gm26446, Septin2, Hdlbp, Sept2, Dtymk, Fam174a, 1810006J02Rik, Gm28404, Relch, Pign, Tnfrsf11a, Gm37779,
Phlpp1, Gm20753, Bcl2, Serpinb8, Clasp1, Rnu4atac, ENSMUSG00000107722, ENSMUSG00000101224, Tmem177, Slc35f5, Gm37772, Ccnt2, 2900009J06Rik, Ubxn4, Cxcr4, Pfkfb2, Yod1, Gm25549, Rassf5, Ikbke, Gm37954, Rab29, Nucks1, Elk4, Nuak2,
Tmcc2, Rbbp5, 6030442K20Rik, Gm19461, Atp2b4, Chit1, Ppfia4, Cyb5r1, Rabif, ENSMUSG00000096712, Ptpn7, Ptprv, Elf3, Csrp1, Gm37552, Zfp281, Platr23, Gm4258, Ptprc, Gm37101, Nek7, Dennd1b, Gm37045, Gm37423, Uchl5,
Ro60, Gm29170, Rgs18, ENSMUSG00000077516, Ptgs2os2, Rbm3-ps, Tpr, Odr4, Edem3, 2810414N06Rik, Ncf2, Gm46246, Rnasel, C230024C17Rik, Gm29282, Mr1, Xpr1, Gm5532, Acbd6, Tor1aip1, Tor1aip2, Axdnd1, Gm37648, ENSMUSG00000049881, Rasal2,
Cacybp, 4933417C20Rik, Gas5, Gm26224, Gm22357, Snord78, Gm22489, Gm23212, Prdx6, Tnfsf4, Suco, Mettl13, Vamp4, Gm37644, Gorab, Mettl18, Firrm, Gm37119, Gm16548, Nme7, Blzf1, Mpc2, Mpzl1, Rcsd1, ENSMUSG00000103242,
Gm16565, Pou2f1, Gm37982, Uap1, Gm37748, Uhmk1, 4930500M09Rik, Fcgr2b, Fcgr4, Mpz, Sdhc, Ppox, Klhdc9, Gm9765, Gm37450, Slamf7, ENSMUSG00000073492, Ncstn, Copa, Pigm, Gm37145, Slamf9, Tagln2, Dusp23, Ifi207,
Mndal, Or10aa3, Fh1, Opn3, Chml, Gm38104, Gm15423, Gm37306, ENSMUSG00000101746, Adss2, Desi2, ENSMUSG00000103636, Coq8a, Psen2, Gm37033, Parp1, Sde2, Gm18036, Tmem63a, Cnih4, Fbxo28, ENSMUSG00000102234, Gm37542, Tlr5, Gm37986,
Gm37800, Gm38358, Eprs1, ENSMUSG00000097261, Rrp15, ENSMUSG00000097784, Spata17, Gpatch2, Rps6kc1, Vash2, Batf3, D730003I15Rik, Gm37074, Gm37168, ENSMUSG00000094131, A130010J15Rik, Traf3ip3, Gm38036, Gm32250, Cr1l, Akap12, Cnksr3, Lats1, Gm48614, ENSMUSG00000112146,
Rab32, Utrn, Adat2, Pex3, Gm24343, Gm48844, Gm47710, Gm47770, Txlnb, Heca, Ccdc28a, ENSMUSG00000096977, Tnfaip3, ENSMUSG00000110938, Gm48546, Pex7, Mtfr2, Gm26577, ENSMUSG00000037535, Sgk1, E030030I06Rik, Gm26581, Tbpl1, LOC139637970, Rps12,
Gm23130, Stx7, ENSMUSG00000088978, L3mbtl3, Arhgap18, Cenpw, Hint3, Gm47693, ENSMUSG00000097742, Fyn, Mfsd4b3-ps, Amd1, Fig4, Ak9, Mical1, Sesn1, Gm48671, ENSMUSG00000111171, Pdss2, ENSMUSG00000111377, 4933404K13Rik, Atg5, Prdm1, Prep, ENSMUSG00000077082,
Ascc3, Gm26257, Gm49339, Lilrb4b, Gm20597, Gm47917, Tbc1d32, Fabp7, Smpdl3a, Lims1, Ranbp2, Ccdc138, Mcu, ENSMUSG00000071280, Dnajb12, Anapc16, Ascc1, Psap, Eif4ebp2, ENSMUSG00000112058, Gm28447, Sar1a, ENSMUSG00000112581, Supv3l1, 4930507D05Rik,
Kifbp, ENSMUSG00000105203, Ccar1, Mypn, Dnajc12, 1110002J07Rik, Gm26576, Gm31763, Nrbf2, Egr2, Ado, ENSMUSG00000112619, Cdk1, Zwint, Gm46234, Cabin1, Gstt3, Gm20441, Gstt2, Mif, Prmt2, Dip2a, Mcm3ap, Ybey, Slc19a1,
Slx9, Itgb2, Krtap12-21, Gatd3a, Trappc10, ENSMUSG00000064317, Rrp1, Cstb, ENSMUSG00000112224, Hacl2, 2610008E11Rik, Gm47015, Plpp2, Tpgs1, Polrmt, Gm48495, Tmem259, Abca7, Sbno2, Stk11, Atp5f1d, Midn, Cirbp, Pwwp3a, Dazap1,
Mbd3, Tcf3, ENSMUSG00000089228, Atp8b3, Adat3, Scamp4, Ap3d1, Oaz1, Timm13, Sgta, Map2k2, Eef2, Dapk3, ENSMUSG00000053603, Apba3, Mrpl54, Tjp3, Cactin, Gna15, Gm47697, Sirt6, Zfp938, Uqcc6, Tdg, Txnrd1,
Gm38560, Chst11, Gm40723, Nopchap1, Washc4, Gm47244, ENSMUSG00000111487, Tcp11l2, Ric8b, Fhl4, Tmem263, Pwp1, Bpifc, 1810014B01Rik, Hsp90b1, Ttc41, ENSMUSG00000092686, Gm48195, Dram1, Gnptab, Chpt1, Spic, Gas2l3, Scyl2, 1500026H17Rik,
Slc25a3, Tmpo, Nedd1, Gm32468, Cdk17, Lta4h, Snrpf, 4933408J17Rik, Metap2, Ndufa12, Tmcc3, 5730420D15Rik, Ube2n, Gm33377, Gm47719, Gm47718, ENSMUSG00000094523, Btg1, Gm48521, Atp2b1, Gm18409, E2f7, Krr1, Glipr1, Cnot2,
Gm31593, Cct2, Lyz2, Gm4065, Gm33677, Gm47480, Cand1, Helb, Llph, Gm38289, Lemd3, Gns, ENSMUSG00000112539, Kics2, Sros1, Mir8104, Ppm1h, Slc16a7, Avil, Cdk4, Tspan31, A730063M14Rik, B4galnt1, Dtx3, F420014N23Rik,
Dctn2, ENSMUSG00000098057, Inhbe, Stac3, Shmt2, Lrp1, Stat6, Ptges3, Rbms2, Gls2, Spryd4, Pan2, Cnpy2, Cs, Rnf41, Myl6b, Esyt1, Erbb3, Rps26, Suox, Dnajc14, Or6c3, Or6c2, Eif4enif1, Drg1,
Morc2a, Pes1, Sf3a1, Ccdc157, Osm, Mtmr3, Zmat5, Uqcr10, Thoc5, Nefh, Xbp1, Urgcp, Ube2d-ps, Gm11966, Ddx56, ENSMUSG00000077524, Ogdh, ENSMUSG00000084280, Ccm2, Tbrg4, Tns3, Zpbp, Gm11998, Fignl1, Pno1,
Dnaaf10, Slc1a4, Gm12036, Aftph, Lgalsl, Gm12037, Vps54, Ugp2, Gm12043, ENSMUSG00000093168, ENSMUSG00000085803, Gm12055, Cct4, Pus10, Pex13, Papolg, ENSMUSG00000084769, Fancl, Cfap36, Prorsd1, ENSMUSG00000085165, Mtif2, Rtn4, Gm12094, ENSMUSG00000085772,
Snrnp25, Rhbdf1, Kcnip1, Spdl1, Mat2b, Gm12150, Pwwp2a, Ttc1, Ublcp1, Lsm11, Havcr2, Rack1, Gm25296, Gm16170, Gm12187, Zfp62, Flt4, Rnf130, Tbc1d9b, Maml1, Clk4, Msantd5l, Col23a1, Phykpl, Nhp2,
Trappc2b, Sec24a, ENSMUSG00000093006, Vdac1, 9530068E07Rik, Uqcrq, Carinh, Slc22a5, Slc22a4, Fnip1, Cdc42se2, Hint1, Anxa6, Ccdc69, Gm2a, Slc36a2, Slc36a1os, Slc36a1, Atox1, Mfap3, Fam114a2, Larp1, Mrpl22, Irgm2, 4930438A08Rik,
Or2t45, Zfp39, ENSMUSG00000086063, Guk1, Mrpl55, 2610507I01Rik, 2310033P09Rik, ENSMUSG00000072898, Snap47, Jmjd4, Zfp867, Zkscan17, 4933439C10Rik, Nlrp3, 1700007J10Rik, Flcn, ENSMUSG00000087249, Cops3, Alkbh5, Top3a, Smcr8, ENSMUSG00000088956, Tmem11, Natd1, Grap,
Gm12273, Cenpv, Snord49b, Snord49a, 2410006H16Rik, Lrrc75a, Mmgt2, Fbxw10, Pmp22, Cox10, ENSMUSG00000087497, Elac2, Zkscan6, Adprm, Sco1, Stx8, Cfap52, Pik3r6, Rpl26, Pfas, Ctc1, Vamp2, Cntrob, Trappc1, Kcnab3os,
Kdm6bos, Sat2, Sox15, Polr2a, Zbtb4, Slc2a4, Gabarap, Acadvl, Slc16a11, Arrb2, Psmb6, Kif1c, Inca1, Gm12320, Rpain, Nup88, Dhx33, Derl2, Mis12, Med31, 4930563E22Rik, Xaf1, Ube2g1, Ankfy1, ENSMUSG00000105756,
Ncbp3, Haspin, Tax1bp3, Emc6, Ctns, Shpk, Pafah1b1, Tsr1, Sgsm2, Gm28180, Mir132, Mir212, 1700016P03Rik, Rpa1, Smyd4, Mir22hg, Prpf8, Inpp5k, Ywhae, Dbil5, Gemin4, Glod4, Mrm3, Gosr1, Nsrp1,
Mir423, Coro6, Trp53i13, Nufip2, Eral1, Rpl23a, ENSMUSG00000065676, Rab34, Gm11192, Aldoc, Unc119, Lyrm9, ENSMUSG00000085941, Ksr1, Nf1, Rab11fip4os2, Psmd11, ENSMUSG00000081828, Cct6b, Zfp830, Rffl, Rad51d, Nle1, Slfn9, Slfn8,
Slfn10, Slfn2, ENSMUSG00000064856, AA465934, Ap2b1, Taf15, Ccl6, Heatr6, Synrg, Mrm1, Dhrs11, 4930502E09Rik, Appbp2, Appbp2os, Bcas3os2, Rad51c, Tex14, ENSMUSG00000095969, ENSMUSG00000099291, ENSMUSG00000104856, ENSMUSG00000098641, ENSMUSG00000104896, ENSMUSG00000098925, ENSMUSG00000105115, Scpep1,
Dgke, Pctp, Spag9, Tob1, Abcc3, Acsf2, Lrrc59, Pdk2, Kat7, Gm11520, Slc35b1, Gm29477, Phb1, Abi3, Gngt2, ENSMUSG00000085578, 4833417C18Rik, Gm11534, Ttll6, Hoxb7, Nfe2l1, Cdk5rap3, D030028A08Rik, Pnpo, Scrn2,
Osbpl7, Gm11574, Tbkbp1, Gm11592, Mrpl45, Socs7, Psmb3, Cwc25, Ormdl3, Gm22059, Msl1, Gm12359, Casc3, Rapgefl1, Rara, Hap1, ENSMUSG00000091478, Gm12348, Dnajc7, Nkiras2, Kat2a, Ghdc, Stat5b, Stat5a, Plekhh3,
Ezh1, Coa3, Cntd1, Becn1, Psme3, Rpl27, Nbr1, Brca1, Tmem106a, Rdm1, ENSMUSG00000065767, Etv4, Gm20659, Dusp3, Cfap97d1, Mpp3, Hdac5, Mir8101, Tmub2, Ubtf, Slc25a39, Kif18b, Mir6931, Hexim2, Spata32,
Plekhm1, Lyzl6, Nsf, Gm22000, Tlk2, ENSMUSG00000099681, Taco1, ENSMUSG00000085255, Ddx42, Ccdc47, Ftsj3, Psmc5, Snord104, Gm22711, ENSMUSG00000105884, Kpna2, Nol11, Gm11714, Mir6932, Cep112, ENSMUSG00000045065, Amz2, Arsg, Prkar1a, Fam20a,
Slc39a11, Rpl38, Btf3-ps13, Cd300ld, Cd300lf, Mrpl58, Trim80, Armc7, Jpt1, Nup85, Gm25364, Mif4gd, Grb2, Tsen54, Caskin2, Myo15b, Wbp2, Trim47, Fbf1, Rnf157, Prcd, Snhg16, Snhg20, ENSMUSG00000088529, Mir6516,
ENSMUSG00000054418, Tmc8, ENSMUSG00000088119, Cyth1, Mir1932, Endov, A930037H05Rik, Aatk, Mrpl12, Mcrip1, Pcyt2, Cenpx, Lrrc45, Dcxr, Hmga1b, Gps1, Rfng, Gm11774, Sectm1b, Foxk2, Rab10os, Kif3c, Dtnb, Dnmt3aos, Efr3b,
Dnajc27, Cenpo, Ptrhd1, Pfn4, Fam228b, Wdcp, Atad2b, Ldah, ENSMUSG00000112694, Pum2, Laptm4a, Matn3, Wdr35, Rdh14, Msgn1, Ddx1, Gm4929, Nol10, ENSMUSG00000114024, Hpcal1, Gm49326, Gm25821, Ywhaq, Gm4419, Taf1b,
Grhl1, Rrm2, Kidins220, ENSMUSG00000113774, ENSMUSG00000113745, Rps7, Adi1, Tmem18, Sh3yl1, Acp1, Gm25408, Gm48100, Dld, Slc26a3, Slc26a4, Bcap29, Dus4l, Cog5, Gm48808, 5430401H09Rik, Nampt, Sypl1, 4933406C10Rik, Gm24922, Atxn7l1,
Gm18025, Hdac9, ENSMUSG00000113792, Bzw2, Ankmy2, Agmo, Ifrd1, Gm7008, Mir1938, Immp2l, Gm47375, Dnajb9, Mir5627, Pnpla8, Gm47096, Nova1, ENSMUSG00000112063, Nubpl, Arhgap5, ENSMUSG00000064489, ENSMUSG00000064663, ENSMUSG00000096349, Baz1a, Gm20403, Mettl28,
Srp54a, Srp54c, Gm2446, Psma6, Ralgapa1, ENSMUSG00000046747, ENSMUSG00000092949, Brms1l, Mbip, Gm22973, Trappc6b, Pnn, Gm24233, Fbxo33, Gm527, Gm47869, Mis18bp1, Rps29, ENSMUSG00000099021, ENSMUSG00000105788, ENSMUSG00000106279, Lrr1, ENSMUSG00000099250, ENSMUSG00000105145, ENSMUSG00000105398,
Vcpkmt, Gm48847, Gm46355, ENSMUSG00000113707, Psma3, Arid4a, 3110056K07Rik, Timm9, 2700049A03Rik, ENSMUSG00000114028, Gm47556, Daam1, Pcnx4, Ppm1a, Mnat1, Trmt5, Slc38a6, Hif1a, Snapc1, Gm11042, ENSMUSG00000113031, Gm39473, Rhoj, Syne2, Mthfd1,
Gm47525, ENSMUSG00000112096, Rab15, Fntb, Gphn, Gm48226, Tmem229b, Plekhh1, Gm17194, Rdh11, Rad51b, Zfyve26, Exd2, Erh, Slc39a9, 1700052I22Rik, Cox16, S2bpcox16, Synj2bp, Gm17191, ENSMUSG00000091947, Med6, Gm49654, ENSMUSG00000064714, Sipa1l1,
Dpf3, Zfyve1, Rbm25, Psen1, Gm47748, Riox1, Gm26571, Acot2, Acot4, ENSMUSG00000113475, Acot6, Ptgr2, Zfp410, Gm47484, Rnf113a2, Isca2, Npc2, Fcf1, Arel1, Ylpm1, Eif2b2, Acyp1, Nek9, Jdp2, Gm47863,
Flvcr2, Tgfb3, Gm48008, Gpatch2l, ENSMUSG00000091942, Angel1, ENSMUSG00000088403, Cipc, Gm48564, Adck1, Gm5655, 4930473H19Rik, Gtf2a1, Gm40893, Spata7, Ptpn21, ENSMUSG00000113102, Ttc8, Gm47132, Gm26839, Kcnk13, Calm1, Gm10432, Gpr68, Trip11,
ENSMUSG00000093579, Lgmn, Golga5, Lyset, Moap1, Dicer1, Gm47650, Glrx5, ENSMUSG00000113722, Gskip, Papola, Vrk1, Ccnk, Setd3, Gm47187, Ppp2r5c, Dync1h1, Gm35558, ENSMUSG00000098618, Hsp90aa1, Gm26912, Traf3, Gm48248, Mark3, 2810029C07Rik,
Coa8, Bag5, Klc1, Atp5mj, Tmem179, Clba1, ENSMUSG00000113830, Nudt14, Brf1, 9230104M06Rik, Tex22, Tedc1, Zfp386, Dync2i1, ENSMUSG00000113633, Sp8, Gm48838, Asb13, ENSMUSG00000053499, 1700016G22Rik, Pitrm1, Gtpbp4, Heatr1, Lgals8, Ero1b,
Lyst, Ggps1, Psma2, Mrpl32, AW209491, Mplkip, Sugct, Cdk13, Vps41, Gm18131, Elmo1, Zscan12, Zkscan3, ENSMUSG00000082396, H2bc14, H4c12, H2ac15, ENSMUSG00000105580, H2bc22, H2ac22, ENSMUSG00000106281, H4c18, ENSMUSG00000106440, H4c9, H2bc11,
H2ac11, ENSMUSG00000113440, ENSMUSG00000104750, H4c6, H3c6, H2bc8, H2ac8, ENSMUSG00000104771, H2bc6, ENSMUSG00000080741, H2bc4, H2ac6, H2ac4, H3c2, ENSMUSG00000106203, Gmnn, Aldh5a1, ENSMUSG00000086448, E2f3, Gm11367, Uqcrfs1, Foxc1, Wrnip1, Serpinb9, Serpinb9g,
Nqo2, Prpf4b, ENSMUSG00000113170, Eci2, ENSMUSG00000114732, Txndc5, Bloc1s5, Gm47400, Slc35b3, ENSMUSG00000096932, Gm47061, Pak1ip1, A730081D07Rik, Tmem14c, Smim13, Gm17364, Nedd9, Gm26877, Gm48570, Edn1, Tbc1d7, Gfod1, Sirt5, Nol7, Ranbp9,
Mcur1, Gm34084, Gm34466, Mylip, Gm47460, Gm47523, Fam8a1, Kif13a, ENSMUSG00000089131, Dek, ENSMUSG00000114681, ENSMUSG00000095214, Bicd2, Ippk, Cenpp, Nol8, Fbxw17, Cks2, Secisbp2, Gadd45g, Syk, Gm48623, Thoc3, 4833439L19Rik, ENSMUSG00000080454,
Higd2a, Nop16, Cltb, Rnf44, Hk3, Lman2, Dok3, Ddx41, ENSMUSG00000114633, Smad5, ENSMUSG00000098614, Ubqln1, Gm48441, ENSMUSG00000021557, Naa35, Spata31d1b, Isca1, ENSMUSG00000089875, Tut7, ENSMUSG00000114354, ENSMUSG00000113257, Gm47586, Gm47602, Slc35d2, Zfp367,
Gm47513, Gm47123, Gm49230, Gm4811, Slc71a2, Uqcrb, Ramacl, Zfp712, ENSMUSG00000114516, Gm28557, Zfp759, Zfp457, Gm17039, Gm28044, Zfp953, Zfp874a, Gm38307, Zfp748, 9430065F17Rik, Ndufs6, Mrpl36, Clptm1l, Tert, Slc12a7, Cep72,
Zfp825, Gm49763, Gm47467, Gm47469, Gm46430, Glrx, Mctp1, Arb2a, Arrdc3, ENSMUSG00000089827, 9330111N05Rik, Gm4211, ENSMUSG00000114372, Gm55122, Tmem161b, A230107N01Rik, Ccnh, Cox7c, ENSMUSG00000089940, Rps23, Atg10, Zcchc9, Zfyve16, Mtx3, A630019I02Rik,
Tent2, Homer1, Jmy, AW495222, ENSMUSG00000093106, Lhfpl2, ENSMUSG00000113631, Gm48138, Gm48575, Gfm2, Nsa2, Gm5086, Gm21976, Btf3, Gm9828, ENSMUSG00000062461, ENSMUSG00000114414, 2310020H05Rik, ENSMUSG00000097828, Smn1, Naip2, Naip5, Naip6, Cdk7, Kdg4,
Trappc13, Trim23, Shld3, Cwc27, Srek1ip1, Lrrc70, ENSMUSG00000042590, Gm48684, Gm31452, Zswim6, Pde4d, Gapt, ENSMUSG00000109853, ENSMUSG00000114775, Setd9-ps, Gm15287, Plpp1, Mtrex, Dhx29, Mir449c, Cdc20b, Snx18, Ndufs4, Mocs2, Pelo,
Gm10734, Tmem267, 3110070M22Rik, Hmgcs1, Rpp14, Fhit, Psmd6, Gm48857, Top2b, Rpl15, Nkiras1, Sec24c, Pofut4, Zswim8, Ndst2, Vcl, Ap3m1, Adk, Kat6b, Gm23502, Comtd1, A430057M04Rik, ENSMUSG00000114352, Lrmda, Polr3a,
Rps24, Gm26660, Gm32307, Anxa11, Slmap, Dennd6a, Arf4, ENSMUSG00000090861, Appl1, Hesx1, Il17rd, Ccdc66, Gm48004, Selenok, Gm50467, Tkt, Sfmbt1, Nek4, Glt8d1, Spcs1, Pbrm1, Gnl3, Bap1, Phf7, Ncoa4,
Timm23, Parg, Wdfy4, Gm49029, ENSMUSG00000115523, Mapk8, Glud1, Shld2, Gm48953, Gpr15lg, Ghitm, Ptger2, Gm49364, Txndc16, Gpr137c, ENSMUSG00000115275, Ddhd1, Mir5131, Gm18811, Lgals3, Dlgap5, Fbxo34, Gm49004, Gm49302, Gm49156,
Naa30, Ttc5, Klhl33, Osgep, Apex1, Gm49342, Pnp, Rnase6, Mettl17, Zfp219, Gm49256, Tox4, Rab2b, Gm26328, Oxa1l, Haus4, Ajuba, Mir686, Acin1, Slc7a8, Homez, Bcl2l2, Gm20521, Pabpn1, Ngdn,
ENSMUSG00000072492, ENSMUSG00000093452, Ap1g2, Gm23596, Emc9, Rnf31, Psme2, Irf9, Mdp1, Tinf2, Gm49067, Rabggta, Cpap, Pspc1, Ift88, Lats2, Gm49361, Micu2, ENSMUSG00000097303, ENSMUSG00000090881, Cdadc1, Kpna3, Trim13, ENSMUSG00000102151, Mtmr9,
Pinx1, Elp3, Nuggc, Pbk, ENSMUSG00000114618, Gm5464, Ppp2r2a, Chmp7, Ccar2, 9930012K11Rik, Polr3d, Mir320, Gm49293, Gm4606, Lrch1, Lrrc63, Lcp1, Gm49200, Gpalpp1, Nufip1, Gm49001, Vwa8, ENSMUSG00000115637, Kbtbd7, Wbp4,
Elf1, ENSMUSG00000093684, Sugt1, Diaph3, Tdrd3, Tbc1d4, Commd6, ENSMUSG00000088971, Gm34589, Gm34643, Acod1, Cln5, Fbxl3, 4930432J09Rik, Spry2, Mir17hg, Tgds, Gm49033, Cldn10, Rap2a, Ubac2, ENSMUSG00000102112, Pcca, Tmtc4, Fbxo4,
Rimoc1, Gm2093, Card6, Prkaa1, Ttc33, ENSMUSG00000087532, ENSMUSG00000114998, Gm20957, ENSMUSG00000088749, Nipbl, Lmbrd2, Skp2, Tars1, Sub1, Zfr, Golph3, 1810049J17Rik, Gm5468, Retreg1, ENSMUSG00000115554, Otulinl, ENSMUSG00000115641, Trio, Dap, Rpl30,
Osr2, Vps13b, Cox6c, Fbxo43, Polr2k, Gm9501, Pabpc1, Gm10384, Zfp706, Rrm2b, ENSMUSG00000115249, Ubr5, Gm49312, Gm8705, Baalc, Dcstamp, Lrp12, ENSMUSG00000115230, Gm49254, Eif3e, Eny2, Nudcd1, Ebag9, Trps1, Mir1907,
Eif3h, Rad21, Taf2, Ntaq1, Fbxo32, Gm15943, Tmem65, Ndufb9, Tatdn1, Mtss1, Sqle, Lratd2, ENSMUSG00000097493, Myc, Pvt1, ENSMUSG00000098998, ENSMUSG00000098308, Cyrib, Tg, ENSMUSG00000093387, Peg13, Chrac1, Ago2, Gm24787, Dennd3,
Arc, ENSMUSG00000101132, Gm37042, ENSMUSG00000099034, Top1mt, Zc3h3, Zfp707, ENSMUSG00000116120, Scrib, Grina, Mir6953, Hsf1, Bop1, Dgat1, Gm49413, Tonsl, Zftraf1, Ppp1r16a, Gpt, Slc33a2, Zfp251, Zfp7, Gm49527, Commd5, Zfp647,
Mb, Txn2, Eif3d, Csf2rb2, Csf2rb, Gm26329, Il2rb, Mfng, Gga1, Sh3bp1, Gm49510, Triobp, Gm49471, Micall1, Gm10863, Pla2g6, Maff, Ddx17, Cby1, Fam227a, Josd1, Sun2, Gm16576, Gm49412, Mief1,
Atf4, Gm23220, Adsl, Sgsm3, Mrtfa, 4930483J18Rik, Xpnpep3, St13, L3mbtl2, Aco2, Phf5a, Pmm1, Xrcc6, Desi1, Snu13, Cenpm, Gm29019, Serhl, Poldip3, Rnu12, Pacsin2, ENSMUSG00000115925, Samm50, Parvg, 5031439G07Rik,
Siral2, Cdpf1, Trmu, Gm49548, Gramd4, Zbed4, Pim3, Tubgcp6, Mapk12, Sbf1, Sco2, Chkb, ENSMUSG00000079242, Gm44502, Arsa, C230037L18Rik, Cpne8, Slc2a13, Zcrb1, Pphln1, ENSMUSG00000116058, Gm49173, Rpap3, Slc48a1, Senp1,
ENSMUSG00000097150, Asb8, Ccnt1, ENSMUSG00000091050, Cacnb3, Ddn, Prkag1, Lmbr1l, Tuba1b, ENSMUSG00000116223, Gm49449, 4930578M01Rik, Tuba1c, Kcnh3, Fmnl3, Racgap1, Gm16537, Lima1, Gm49494, ENSMUSG00000037438, Gm20564, Larp4, ENSMUSG00000100084, Atf1, Tmt1a,
ENSMUSG00000084688, Letmd1, ENSMUSG00000097827, 1110013H19Rik, Bin2, Cela1, Fignl2, Nr4a1, Soat2, Pfdn5, Sp1, Pcbp2, Tarbp2, Hoxc10, Hoxc5, D930007P13Rik, Cbx5, Hnrnpa1, Zfp385a, ENSMUSG00000005983, Ift38, ENSMUSG00000103481, ENSMUSG00000085048, Trap1, Crebbp,
Pam16, Dnaja3, Ubald1, Nudt16l1, Gm16861, Glyr1, Ubn1, Nagpa, Pmm2, Tmem186, Usp7, Hapstr1, Socs1, Gm11172, Gm49960, ENSMUSG00000093897, Litaf, Txndc11, Zc3h7a, Gspt1, Mir1945, Ercc4, Mrtfb, Bfar, Pphln1-ps1,
A930007A09Rik, ENSMUSG00000098652, Cep20, Ube2v2, Mzt2, Spidr, Pkp2, Dnm1l, Mapk1, Ypel1, 2610318N02Rik, Sdf2l1, Hic2, Gm49573, Tmem191, Crkl, Lztr1, Smpd4, Gm49684, Med15, ENSMUSG00000116936, ENSMUSG00000116777, Dgcr6, Comt, Txnrd2,
Septin5, Gm49601, Cdc45, Ufd1, Klhl24, Yeats2, Parl, Cyp2ab1, Abcc5, Gm20615, Dvl3, Gm16618, Fam131a, Polr2h, Magef1, Senp2, Gm49582, Rfc4, ENSMUSG00000116733, Atp13a4, Lsg1, Xxylt1, Ppp1r2, Senp5, Pigx,
Cep19, Wdr53, Fbxo45, Dynlt2b, Tnk2, Fyttd1, Rubcn, Lrch3, Zfp148, 1700007L15Rik, Heg1, Itgb5, Sec22a, Parp9, Dtx3l, Wdr5b, Cstdc4, ENSMUSG00000079595, Cd86, Hcls1, Cox17, ENSMUSG00000095464, Pla1a, Timmdc1, Arhgap31,
Igsf11, Gm15713, Tigit, Ccdc191, Qtrt2, Usf3, Spice1, Gtpbp8, Gm15591, Abhd10, Nectin3, Nxpe3, Cep97, Rpl24, Gm28037, Trmt10c, Senp7, Tomm70a, Nit2, ENSMUSG00000097876, Tbc1d23, ENSMUSG00000097896, Cmss1, Dcbld2, ENSMUSG00000086827,
Cpox, Riox2, Arl13b, Chmp2b, Gbe1, Hspa13, Samsn1, Gm11146, Mir155hg, Mir155, Hemk2, Ltn1, Cct8, B130034C11Rik, Krtap11-1, Gm49704, Mis18a, Urb1, Cfap298, ENSMUSG00000116607, Paxbp1, 4931406G06Rik, Tmem50b, Atp5po, ENSMUSG00000087190,
Gm49722, Gm48978, Hlcs, 1600002D24Rik, Hmgn1, Zbtb21, A630089N07Rik, Tfb1m, 1700102H20Rik, Zdhhc14, Snx9, Tulp4, ENSMUSG00000096780, Dynlt1c, Rsph3a, Gm1604a, Rnaset2a, Gm49673, Cep43, Sft2d1, 4930506C21Rik, Gm49987, T2, Qki, Prkn,
Pacrg, Agpat4, Mrpl18, Tcp1, Acat2, Pdcd2, Prdm9, Rgmb, Gm5165, Riok2, Gm53028, Lix1, Ppp2r1a, Gm49761, Zfp160, Zfp52, 9330136K24Rik, Zfp948, Zfp983, ENSMUSG00000117070, Zfp760, Zfp995, Zfp945, Zfp40, Zfp13,
Paqr4, 9530082P21Rik, Srrm2, Prss27, Pdpk1, Amdhd2, Tedc2, Rnps1, D330041H03Rik, Eci1, Mlst8, Noxo1, Gfer, Tbl3, Hagh, Fahd1, Mapk8ip3, Telo2, Unkl, Lmf1, Chtf18, Rpusd1, Ciao3, Mcrip2, Rab11fip3,
Mrpl28, Fam234a, Gm16580, Dusp1, Gm50275, Ergic1, Atp6v0e, Bnip1, Ggnbp1, Uqcc2, Hmga1, Gm49774, Taf11, Gm49801, Tcp11, Gm50238, Gm49874, Rpl10a, Gm49889, Fkbp5, Stk38, Srsf3, Gm16196, ENSMUSG00000117050, Rab44,
Pi16, Mtch1, Fgd2, Cmtr1, Ccdc167, ENSMUSG00000117434, Zfand3, Gm50019, Gm50226, ENSMUSG00000103207, Gm50244, ENSMUSG00000089622, Rsph1, Ndufv3, Cyp4f17, Zfp871, Zfp799, Zfp870, Cyp4f41-ps, Zfp472, Myo1f, Zfp414, Pram1, Hnrnpm, Rab11b,
ENSMUSG00000090952, Daxx, BC051226, Zbtb22, Tapbp, Gm19412, Pfdn6, Wdr46, H2-K2, Gm20493, Psmb8, Tap2, Gm20496, Gpsm3, Rnf5, Dxo, Whr1, Zbtb12, 1110038B12Rik, Gm25744, Hspa1b, Vwa7, Ly6g6c, Csnk2b, Gpank1,
Bag6, Prrc2a, Gm17705, Atp6v1g2, Nfkbil1, Gm18733, H2-Q10, ENSMUSG00000092219, 2310061I04Rik, Gm16279, Atat1, Abcf1, Gnl1, Prr3, ENSMUSG00000092368, ENSMUSG00000092317, Trim26, Polr1has, Polr1h, Or5v1, ENSMUSG00000118642, Cenpq, Mmut, Enpp4, ENSMUSG00000089849,
Runx2, ENSMUSG00000073394, Cdc5l, B230354K17Rik, Aars2, Hsp90ab1, Slc29a1, F630040K05Rik, 4930542M03Rik, Polr1c, Yipf3, Ttbk1, Cnpy3, Rpl7l1, Ubr2, Taf8, Gm20517, Bysl, Med20, Trem1, Trem3, Treml4, Nfya, Mocs1, Gm20540,
Pot1b, Adgre4, Zfp119a, Zfp119b, Ebi3, Hdgfl2, Sema6b, Mydgf, Ticam1, Kdm4b, Safb2, Safb, Catsperd, Lonp1, Ndufa11, Vmac, Rfx2, Clpp, Gtf2f1, ENSMUSG00000109739, Dennd1c, Tnfsf9, Gm11110, C3, Trip10,
Vav1, Nudt12, Fer, Gm17133, Tmem232, Vapa, Ralbp1, Gm49871, ENSMUSG00000117335, Washc1, Zbtb14, Gm20703, ENSMUSG00000097154, Gm49910, Emilin2, Smchd1, Spdyaos, Togaram2, Gm31328, Gm31645, Birc6, Rasgrp3, Fam98a, Fez2, Strn,
Eif2ak2, Cebpzos, Qpct, Cdc42ep3, Galm, Dhx57, Morn2, ENSMUSG00000117375, Cdkl4, Map4k3, ENSMUSG00000054957, Thumpd2, Cox7a2l, Gm19696, Zfp36l2, Thada, Lrpprc, Ppm1b, 1110020A21Rik, Prkce, Epas1, Pigf, Cript, Socs5, ENSMUSG00000095035,
Gm30794, ENSMUSG00000117361, ENSMUSG00000117414, Gm22542, Gm1976, ENSMUSG00000117582, Crem, Mtpap, Zfp438, Arhgap12, Epc1, ENSMUSG00000117359, Rab18, Cetn1, Thoc1, Usp14, Snrpd1, Rmc1, Npc1, Osbpl1a, Taf4b, Rnf138, Zfp35, Ino80c, Sap130,
Polr2d, Gm26533, Wdr33, Proc, Gm5969, Map3k2, Ercc3, Bin1, Mir6361, Stard4, Epb41l4aos, Gm23639, Cdc23, Fam53c, Sil1, Gm50149, Slc23a1, Spata24, Gm50318, Sting1, ENSMUSG00000080529, Cystm1, Pfdn1, Gm50199, Ankhd1,
Sra1, Slc35a4, Apbb3, Cd14, Tmco6, Ndufa2, Ik, Zmat2, ENSMUSG00000065145, Pcdha8, Hdac3, Rell2, Fchsd1, Gnpda1, Ndfip1, Arhgap26, Nr3c1, Gm31019, Prelid2, Lars1, Dcp2, ENSMUSG00000118002, Fem1c, Ap3s1, Atg12,
Commd10, ENSMUSG00000117588, Tnfaip8, Hsd17b4, Cep120, Gm33732, Gm50365, Phax, Aldh7a1, Lmnb1, C330018D20Rik, Smim3, Dctn4, Synpo, Rps14, Cd74, Camk2a, Csnk1a1, Fbxo38, Spink10, Napg, Txnl1, Nars1, ENSMUSG00000118045, Gm22567,
Malt1, Oacyl, Pmaip1, Chmp1b, Gm50169, Mppe1, Spire1, Tcf4, 4930503L19Rik, Stard6, Mbd2, Smad4, Cxxc1, Acaa2, ENSMUSG00000088689, Gm23119, ENSMUSG00000118004, Katnal2, Pias2, Haus1, F830208F22Rik, Slc14a1, Slc66a2, Atp9b, ENSMUSG00000117888,
Gm30889, Gm50416, Fbxo15, Timm21, Kmt5b, Ndufs8, Aldh3b1, Cdk2ap2, Coro1b, Ptprcap, Clcf1, ENSMUSG00000117873, ENSMUSG00000117718, Ssh3, Ankrd13d, 2010003K11Rik, Rbm4b, Rbm4, Rbm14, Gm21992, Ccs, Ccdc87, Ctsf, Bbs1, Dpp3,
Mrpl11, Gm54420, Brms1, Rin1, LOC132660285, Klc2, ENSMUSG00000117710, Sf3b2, Gm50203, Tsga10ip, Ccdc85b, Fibp, Cfl1, Rnaseh2c, Rela, Sipa1, Znrd2, Gm50387, Neat1, Dpf2, Gm42067, Syvn1, Mrpl49, Fau, Cdca5,
Zfpl1, Batf2, Ehd1, Gm14963, Men1, Map4k2, Sf1, ENSMUSG00000079467, Rps6ka4, Prdx5, Trmt112, Vegfb, Dnajc4, Otub1, Mark2, Atl3, Slc3a2, Gm25855, Gm25894, ENSMUSG00000108414, Wdr74, Nxf1, Tmem179b, Taf6l, Bscl2,
Uqcc3, Ints5, Eml3, Rom1, Tut1, Eef1g, Incenp, ENSMUSG00000118100, Gm50324, Fen1, Tmem258, Tmem216, Ddb1, Tkfc, 4930524O05Rik, Pepf, Cd5, A430093F15Rik, Prpf19, Zp1, Mrpl16, Gm45116, Pfpl, Dtx4, Fam111a,
ENSMUSG00000086213, Glyat, Tle4, Gnaq, Vps13a, ENSMUSG00000046388, Gm50277, Carnmt1, D030056L22Rik, C730002L08Rik, 1110059E24Rik, Abhd17b, Klf9, Pabir1, Zng1, Smarca2, D930032P07Rik, Cdc37l1, Ric1, A930007I19Rik, Il33, Gm26046, Uhrf2, Cstf2t, 9130016M20Rik,
Atad1, Rnls, Lipn, Fas, Ifit2, Pank1, Pcgf5, Fgfbp3, Cpeb3, Kif11, Hhex, Cyp2c54, Blnk, Tm9sf3, Pi4k2a, Zfyve27, Hps1, Gm16244, Got1, Entpd7, Dnmbp, Cwf19l1, Bloc1s2, Gm50334, Scd4,
Scd1, Gm50337, Ndufb8, Hif1an, ENSMUSG00000100417, Btrc, ENSMUSG00000114673, Oga, Kcnip2, Arl3, Sfxn2, Nt5c2, Taf5, Pdcd11, Atp5mk, Slk, Gsto1, ENSMUSG00000092966, Itprip, Cfap58, Add3, Smndc1, ENSMUSG00000117768, 4833407H14Rik, Shoc2,
Bbip1, Fhip2a, B230217O12Rik, Trub1, Eno4, Gm50440, ENSMUSG00000053117, Cacul1, ENSMUSG00000092655, ENSMUSG00000117790, Meig1, Suv39h2, Cdnf, Msantd7, Hspa14, Fam107b, ENSMUSG00000086670, Camk1d, Upf2, Echdc3, Gm13391, Taf3, Atp5f1c, Kin, Itih5,
Pfkfb3, Rbm17, Il15ra, Ankrd16, Fbh1, Rsu1, Gm13270, Mllt10, ENSMUSG00000086340, Gm25147, Dnajc1, ENSMUSG00000086882, Commd3, 4930426L09Rik, Pip4k2a, 4930447M23Rik, Msrb2, Arhgap21, Gm13375, Pdss1, ENSMUSG00000069136, Yme1l1, Mastl, Il1rn, Psd4,
Ehmt1, Zmynd19, Nsmf, ENSMUSG00000092845, Nelfb, Tubb4b, Anapc2, Ssna1, Man1b1, Paxx, Edf1, Tmem141, Ubac1, Tmem250, Gpsm1, Dnlz, ENSMUSG00000086779, Card9, Egfl7, Gm20532, Snhg7os, Surf6, Rexo4, Cacfd1, Wdr5
